Organism: Macaca mulatta
Source: Gene Ontology annotations
Aspect: cellular component
Evidence codes: IBA biological aspect of ancestor; IEA electronic annotation

Genes annotated directly (2):
- BARD1 (BRCA1 associated RING domain 1): part of, IBA; IEA
- BRCA1 (BRCA1 DNA repair associated): part of, IBA; IEA

Genes annotated directly: part of, IEA (4):
MRE11, NBN, RAD50, RBBP8

GO term: BRCA1-C complex
A protein complex that contains the BRCA1-BARD1 heterodimer, CtIP and Mre11/Rad50/NBS1 (M/R/N) complex, and binds to DNA at DNA damage sites. BRCA1-C binding ta damaged DNA is required for DNA damage-induced Chk1 phosphorylation and the G2/M transition checkpoint.
Identifier: GO:0070533
Parent terms: is a nuclear protein-containing complex
